Set: Cytomegalic inclusion disease
Species: Homo sapiens
Database: Enrichr library Rare Diseases GeneRIF ARCHS4 Predictions
Set type: genes associated with a disease
Resource: https://www.ncbi.nlm.nih.gov/gene/about-generif

Genes (200):
ISY1-RAB43, ARHGEF2, SEPTIN9, PIK3R5, OSCAR, TNFRSF14, IL17RA, MYO1G, ARHGAP25, NCKAP1L, DOCK2, WIPF1, PTK2B, STAT5A, WDR1, CORO1A, GBP2, NOD2, TMEM127, CD4, OAS2, RASSF5, CTSZ, TLR2, HELZ2,
RELB, LCP1, LCP2, TLN1, FURIN, LGALS9, MYO1F, NFKB1, CMTR1, CTSS, MSN, APOBR, ANXA11, TRAPPC10, SH3BP1, ARHGAP30, MPEG1, RHOG, XPO6, GPSM3, ZDHHC18, PILRA, SIGLEC9, RUNX3, HLA-B,
ITGAX, PIK3AP1, STK40, HLA-C, HCLS1, CAPZB, TCIRG1, PLCB2, PARP10, IRF5, LITAF, GRK2, PIK3CD, IRF7, ZC3H12A, DNM2, SPI1, CCR1, PRKCD, FGR, CD53, TAP1, HCK, GAK, VSIR,
RASAL3, SIRPA, PTPN6, RNF19B, NCF1, LILRB2, RPS6KA1, SLC15A3, STAT6, RIN3, CEBPB, PARP12, GMIP, SELPLG, LYN, EHBP1L1, COTL1, RELT, NCF1B, HLA-A, SHKBP1, LRP10, CSF2RB, PLEKHO2, RAPGEF1,
DHX58, NFKB2, TYK2, TYMP, MAP3K3, RAB35, ANAPC2, LRCH4, GRK6, THEMIS2, CCR5, NBEAL2, EML3, AP5B1, ADGRE5, WAS, ARHGAP27, FMNL1, STX11, LILRB3, ARAP1, NFAM1, DENND4B, TNFAIP2, SUN2,
SIPA1, GNAI2, ADORA2A, BCL3, MYD88, APBB1IP, VASP, SQOR, MAN2B1, TICAM1, ARHGEF1, ADAM8, CYTH4, OGFR, IL4R, MGAT1, NCF1C, MOB3A, PPP1R18, ADCY7, IL10RA, TLR8, PPM1M, FBRS, TGFB1,
ELF4, NLRC5, CDC42SE1, AKNA, KLF13, ARHGAP45, STXBP2, RAC2, NINJ1, ARHGAP4, PPP6R1, MYO9B, CYBA, MCL1, TRAPPC14, GRAMD1A, SMAP2, MX2, MAPKAPK2, SECTM1, SASH3, ARRB2, CTDSP1, TRAF1, PIM3,
TNIP1, IRF1, CYTH1, EHD1, GRN, LSP1, VAV1, NCF2, AOAH, TMC6, CHST11, CRTC2, UPF1, PLEKHO1, TRIM25, EFHD2, NADK, ELL, CSK, PTPN1, TNFRSF1B, UNC93B1, HLA-E, SBNO2, LAPTM5
